immunodeficiency 127
Homo sapiens, Alliance of Genome Resources disease annotations

A primary immunodeficiency disease that is characterized by increased susceptibility to recurrent pulmonary infection with Mycobacterium tuberculosis and that has material basis in homozygous mutation in the TNF gene on chromosome 6p21.

Identifier: DOID:0061092
Synonyms: IMD127; Immunodeficiency 127, mycobacteriosis, autosomal recessive
Parent terms: is a autosomal recessive disease; is a primary immunodeficiency disease
Evidence codes: IAGP association of genotype and phenotype

Associated genes (1):
- TNF (tumor necrosis factor): implicated, IAGP
